# sevenless signaling pathway

Organism: Drosophila melanogaster
Source: Gene Ontology annotations
Aspect: biological process
Evidence codes: IDA direct assay; IEP expression pattern; IGI genetic interaction; IMP mutant phenotype; IPI physical interaction

The series of molecular signals initiated by an extracellular ligand binding to sevenless (sev; a receptor tyrosine kinase) on the surface of a target cell, and ending with the regulation of a downstream cellular process, e.g. transcription.

Genes annotated directly (17):
- aop (anterior open): involved in, IGI with rl PMID:28306024; IDA PMID:8033205; IMP PMID:8047146; IGI with Ras85D PMID:8722784; 1 more
- boss (bride of sevenless): involved in, IMP PMID:17609117; IPI with sev PMID:1857416; IMP PMID:3167983; IDA PMID:7680109
- cnk (connector enhancer of ksr): involved in, IMP PMID:14517245; IDA PMID:15660123; IGI with sev PMID:9814705
- csw (corkscrew): involved in, IDA PMID:10601017; IGI with Egfr PMID:1934068; IGI with sev PMID:8620840; IMP PMID:9582352
- dos (daughter of sevenless): involved in, IDA PMID:10601017; IMP PMID:10640704; IGI with sev PMID:12128212; IMP PMID:8681384; 1 more
- drk (downstream of receptor kinase): involved in, IGI with sev (part of R7 cell fate commitment) PMID:19083999; IDA (part of R7 cell fate commitment) PMID:20980384; IGI with sev PMID:7781603; IGI with sev PMID:8462097; 3 more
- Dsor1 (Downstream of raf1): involved in, IMP PMID:7958887; IGI with Ras85D PMID:8722784; IGI with sev PMID:9136016
- ksr (kinase suppressor of ras): involved in, IGI with csw PMID:11063697; IMP PMID:11850406; IMP PMID:8722784
- phyl (phyllopod): involved in, IGI with sev PMID:27427987; IGI with Raf (part of R7 cell fate commitment) PMID:7859287; IMP PMID:8722784; IGI with sev PMID:8804311; 1 more
- pnt (pointed): involved in, IDA PMID:8033205; IMP PMID:8047146; IMP PMID:8804311
- Raf (Raf oncogene): involved in, IMP PMID:1461284; IMP PMID:8013459; IGI with csw, sev PMID:8620840; IGI with Ras85D PMID:8722784
- Ras85D (Ras oncogene at 85D): involved in, IGI with sev PMID:1311054; IGI with sev PMID:1934068; IGI with csw, sev PMID:8620840; IGI with sev (part of R7 cell fate commitment) PMID:8681385; 2 more
- rl (rolled): involved in, IDA PMID:17609117; IMP PMID:8124723; IGI with Raf PMID:8157002; IGI with Ras85D PMID:8722784; 1 more
- sev (sevenless): involved in, IMP PMID:10601017; IMP PMID:1334023; IMP PMID:17609117; IPI with boss PMID:1857416; 6 more
- sina (seven in absentia): involved in, IGI with sev PMID:1334023; IGI with Ras85D (part of R7 cell fate commitment) PMID:7972125; IGI with sev PMID:8804311; IGI with sina PMID:9267027
- Sos (Son of sevenless): involved in, IGI with sev PMID:1736363; IGI with boss, sev PMID:1846090; IGI with sev PMID:1934068; IGI with sev PMID:7725106; 1 more
- ttk (tramtrack): involved in, IPI with sina, phyl PMID:9267027

Identifier: GO:0045500
Synonyms: sev receptor signaling pathway; sev signaling pathway; sevenless signalling pathway
Parent terms: is a cell surface receptor protein tyrosine kinase signaling pathway; part of R7 cell fate commitment
